Relations of Homo sapiens MICALL2 in curated interaction databases, through Pathway Commons

MICALL2 interacts with ACTB (BioGRID) [PMID 36307841]; ACTN1 (IntAct/BioGRID) [PMID 25416956, 32296183]; ACTN2 (IntAct/BioGRID) [PMID 25416956, 31515488, 32296183]; ACTN3 (IntAct/BioGRID) [PMID 32296183]; ACTN4 (IntAct/BioGRID) [PMID 32296183]; AIMP1 (BioGRID) [PMID 36307841]; AIMP2 (BioGRID) [PMID 36307841]; ALDOB (BioGRID) [PMID 36307841]; ANXA2 (BioGRID) [PMID 36307841]; ATF1 (BioGRID) [PMID 36307841]; ATG16L1 (BioGRID) [PMID 37689310]; ATP23 (BioGRID) [PMID 36307841]; CALML5 (BioGRID) [PMID 36307841]; CDR2 (IntAct/BioGRID) [PMID 32296183]; CHEK1 (BioGRID) [PMID 36307841]; CORO1A (BioGRID) [PMID 36307841]; CUL3 (BioGRID) [PMID 35563538]; DARS2 (BioGRID) [PMID 35831314]; DCD (BioGRID) [PMID 36307841]; DCDC2 (IntAct/BioGRID) [PMID 32296183]; DLD (BioGRID) [PMID 36307841]; DLST (BioGRID) [PMID 36307841]; DPYD (BioGRID) [PMID 35831314]; EEF1A1 (BioGRID) [PMID 36307841]; ENO1 (BioGRID) [PMID 36307841].
MICALL2 interacts with ERLIN1 (BioGRID) [PMID 36307841]; ERP29 (IntAct/BioGRID) [PMID 30021884]; ESR1 (IntAct/BioGRID) [PMID 31527615]; FGD1 (IntAct/BioGRID) [PMID 26496610]; FOXA1 (BioGRID) [PMID 30572598]; FUS (BioGRID) [PMID 36307841]; G3BP1 (BioGRID) [PMID 36307841]; GAPDH (BioGRID) [PMID 36307841]; GNAI2 (BioGRID) [PMID 36307841]; H1-2 (BioGRID) [PMID 36307841]; H1-5 (BioGRID) [PMID 36307841]; H2AC4 (BioGRID) [PMID 36307841]; H2AC8 (BioGRID) [PMID 36307841]; H2BC26 (BioGRID) [PMID 36307841]; H3C1 (BioGRID) [PMID 36307841]; H3C10 (BioGRID) [PMID 36307841]; H3C11 (BioGRID) [PMID 36307841]; H3C12 (BioGRID) [PMID 36307841]; H3C2 (BioGRID) [PMID 36307841]; H3C3 (BioGRID) [PMID 36307841]; H3C4 (BioGRID) [PMID 36307841]; H3C6 (BioGRID) [PMID 36307841]; H3C7 (BioGRID) [PMID 36307841]; H3C8 (BioGRID) [PMID 36307841]; H4C1 (BioGRID) [PMID 36307841].
MICALL2 interacts with H4C11 (BioGRID) [PMID 36307841]; H4C12 (BioGRID) [PMID 36307841]; H4C13 (BioGRID) [PMID 36307841]; H4C14 (BioGRID) [PMID 36307841]; H4C15 (BioGRID) [PMID 36307841]; H4C16 (BioGRID) [PMID 36307841]; H4C2 (BioGRID) [PMID 36307841]; H4C3 (BioGRID) [PMID 36307841]; H4C4 (BioGRID) [PMID 36307841]; H4C5 (BioGRID) [PMID 36307841]; H4C6 (BioGRID) [PMID 36307841]; H4C8 (BioGRID) [PMID 36307841]; H4C9 (BioGRID) [PMID 36307841]; HBD (BioGRID) [PMID 36307841]; HNRNPA2B1 (BioGRID) [PMID 36307841]; HNRNPA3 (BioGRID) [PMID 36307841]; HNRNPC (BioGRID) [PMID 36307841]; HNRNPH1 (BioGRID) [PMID 36307841]; HNRNPK (BioGRID) [PMID 36307841]; ILF2 (BioGRID) [PMID 36307841]; KHDRBS1 (BioGRID) [PMID 36307841]; KLHDC10 (BioGRID) [PMID 36307841]; LCN1 (BioGRID) [PMID 36307841]; LGALS4 (BioGRID) [PMID 36307841]; LSM14A (BioGRID) [PMID 36307841].
MICALL2 interacts with LUC7L2 (BioGRID) [PMID 36307841]; MACROH2A1 (BioGRID) [PMID 36307841]; MOB2 (BioGRID) [PMID 35831314]; MYC (IntAct/BioGRID) [PMID 21150319]; NES (IntAct/BioGRID) [PMID 26496610]; NONO (BioGRID) [PMID 36307841]; NPM1 (BioGRID) [PMID 36307841]; NUBPL (BioGRID) [PMID 36307841]; PDHA1 (BioGRID) [PMID 36307841]; PDHB (BioGRID) [PMID 36307841]; PDHX (BioGRID) [PMID 36307841]; PHB2 (BioGRID) [PMID 36307841]; PIGS (IntAct/BioGRID) [PMID 26496610]; PON1 (BioGRID) [PMID 36307841]; PPP1CB (BioGRID) [PMID 36307841]; PSMD14 (BioGRID) [PMID 30745168]; PYCR1 (BioGRID) [PMID 36307841]; RAB13 (BioGRID) [PMID 36307841]; RAB8A (IntAct/BioGRID) [PMID 26824392, 29125462, 36307841]; RAB8B (IntAct/BioGRID) [PMID 28514442, 33961781]; RABIF (IntAct) [PMID 20360068]; RARA (BioGRID) [PMID 36307841]; RFFL (BioGRID) [PMID 30659120]; RPL10 (BioGRID) [PMID 36307841]; RPL10A (BioGRID) [PMID 36307841].
MICALL2 interacts with RPL12 (BioGRID) [PMID 36307841]; RPL13 (BioGRID) [PMID 36307841]; RPL13A (BioGRID) [PMID 36307841]; RPL14 (BioGRID) [PMID 36307841]; RPL15 (BioGRID) [PMID 36307841]; RPL17 (BioGRID) [PMID 36307841]; RPL18 (BioGRID) [PMID 36307841]; RPL18A (BioGRID) [PMID 36307841]; RPL19 (BioGRID) [PMID 36307841]; RPL23 (BioGRID) [PMID 36307841]; RPL23A (BioGRID) [PMID 36307841]; RPL24 (BioGRID) [PMID 36307841]; RPL26 (BioGRID) [PMID 36307841]; RPL27 (BioGRID) [PMID 36307841]; RPL27A (BioGRID) [PMID 36307841]; RPL28 (BioGRID) [PMID 36307841]; RPL29 (BioGRID) [PMID 36307841]; RPL3 (BioGRID) [PMID 36307841]; RPL34 (BioGRID) [PMID 36307841]; RPL35 (BioGRID) [PMID 36307841]; RPL4 (BioGRID) [PMID 36307841]; RPL5 (BioGRID) [PMID 36307841]; RPL6 (BioGRID) [PMID 36307841]; RPL7 (BioGRID) [PMID 36307841]; RPL7A (BioGRID) [PMID 36307841].
MICALL2 interacts with RPL8 (BioGRID) [PMID 36307841]; RPLP0 (BioGRID) [PMID 36307841]; RPS11 (BioGRID) [PMID 36307841]; RPS13 (BioGRID) [PMID 36307841]; RPS14 (BioGRID) [PMID 36307841]; RPS16 (BioGRID) [PMID 36307841]; RPS18 (BioGRID) [PMID 36307841]; RPS2 (BioGRID) [PMID 36307841]; RPS23 (BioGRID) [PMID 36307841]; RPS25 (BioGRID) [PMID 36307841]; RPS26 (BioGRID) [PMID 36307841]; RPS27A (BioGRID) [PMID 36307841]; RPS3 (BioGRID) [PMID 36307841]; RPS3A (BioGRID) [PMID 36307841]; RPS4X (BioGRID) [PMID 36307841]; RPS6 (BioGRID) [PMID 36307841]; RPS7 (BioGRID) [PMID 36307841]; RPS8 (BioGRID) [PMID 36307841]; RPS9 (BioGRID) [PMID 36307841]; SERBP1 (BioGRID) [PMID 36307841]; SET (BioGRID) [PMID 36307841]; SLC25A3 (BioGRID) [PMID 36307841]; SLC25A5 (BioGRID) [PMID 36307841]; SLC2A14 (BioGRID) [PMID 36307841]; SLC51A (BioGRID) [PMID 26496610].
MICALL2 interacts with SRSF3 (BioGRID) [PMID 36307841]; SRSF4 (BioGRID) [PMID 36307841]; STOML2 (BioGRID) [PMID 36307841]; STX5 (BioGRID) [PMID 36307841]; TRIM21 (BioGRID) [PMID 36307841]; TSC22D4 (BioGRID) [PMID 36307841]; TUBA1B (BioGRID) [PMID 36307841]; TUBB (BioGRID) [PMID 36307841]; TUBB4B (BioGRID) [PMID 36307841]; U2AF1 (BioGRID) [PMID 36307841]; U2AF2 (BioGRID) [PMID 36307841]; VASP (BioGRID) [PMID 36307841]; VIRMA (BioGRID) [PMID 29507755]; YBX1 (BioGRID) [PMID 36307841]; ZNF281 (IntAct/BioGRID) [PMID 26496610].